Phenotype: Deja vu aura
Species: Homo sapiens
Database: Human Phenotype Ontology gene annotations
Description: A subjective feeling that an experience which is occurring for the first time has been experienced before.
Identifier: HP:0012005
Synonyms: Deja vu
Parent terms: is a Focal cognitive seizure with deja vu/jamais vu

Genes with this phenotype in their diseases (8):
- NPRL3 (NPR3 like, GATOR1 complex subunit): Familial focal epilepsy with variable foci (ORPHA:98820, occasional)
- LGI1 (leucine rich glioma inactivated 1): epilepsy, familial temporal lobe, 1 (OMIM:600512, 1/11)
- MICAL1 (microtubule associated monooxygenase, calponin and LIM domain containing 1): epilepsy, familial temporal lobe, 1 (OMIM:600512, 1/11)
- DEPDC5 (DEP domain containing 5, GATOR1 subcomplex subunit): Familial focal epilepsy with variable foci (ORPHA:98820, occasional)
- SCN3A (sodium voltage-gated channel alpha subunit 3): Familial focal epilepsy with variable foci (ORPHA:98820, occasional)
- NPRL2 (NPR2 like, GATOR1 complex subunit): Familial focal epilepsy with variable foci (ORPHA:98820, occasional)
- GAL (galanin and GMAP prepropeptide): familial temporal lobe epilepsy 8 (OMIM:616461, 2/2)
- RELN (reelin): epilepsy, familial temporal lobe, 1 (OMIM:600512, 1/11)
